pyrimidine nucleotide-sugar transmembrane transport
Caenorhabditis elegans, Gene Ontology annotations

The process in which a pyrimidine nucleotide-sugar is transported across a membrane. Pyrimidine nucleotide-sugars are pyrimidine nucleotides in glycosidic linkage with a monosaccharide or monosaccharide derivative.

Identifier: GO:0090481
Synonyms: pyrimidine nucleotide-sugar membrane transport
Parent terms: is a nucleotide-sugar transmembrane transport
Child terms with annotated genes: CMP-N-acetylneuraminate transmembrane transport (1); UDP-glucose transmembrane transport (2); UDP-glucuronate transmembrane transport (1); UDP-N-acetylgalactosamine transmembrane transport (2); UDP-xylose transmembrane transport (2); UDP-galactose transmembrane transport (9); UDP-N-acetylglucosamine transmembrane transport (5)
Aspect: biological process
Evidence codes: IEA electronic annotation

Genes annotated directly: involved in, IEA (8):
- nstp-7 (Nucleotide Sugar TransPorter family)
- nstp-6 (Nucleotide Sugar TransPorter family)
- srf-3 (UDP-galactose/UDP-N-acetylglucosamine transporter srf-3)
- nstp-8 (Nucleotide Sugar TransPorter family)
- ugtp-1 (UDP-galactose translocator 1)
- nstp-5 (UDP-galactose transporter)
- nstp-4 (UDP-N-acetylglucosamine/UDP-N-acetylgalactosaminetransporter nstp-4)
- nstp-3 (UDP-galactose transporter)

Further genes annotated to more specific terms (5):
hut-1, nstp-1, nstp-2, sqv-7, Y47G6A.7
